Organism: Gallus gallus
Source: miEAA, miRBase Seed family mature

microRNAs (1):
gga-miR-1649-3p

microRNA set: UCCGUGC
